Glaucoma
Homo sapiens, Human Phenotype Ontology gene annotations

Glaucoma refers loss of retinal ganglion cells in a characteristic pattern of optic neuropathy usually associated with increased intraocular pressure.

Identifier: HP:0000501
Parent terms: is a Abnormal eye physiology
Child terms with annotated genes: Developmental glaucoma (76); Open angle glaucoma (12); Angle closure glaucoma (8)

Genes with this phenotype in their diseases (357):
- PEX12: Zellweger syndrome (ORPHA:912, occasional)
- NLRP3: Muckle-Wells syndrome (ORPHA:575, occasional)
- CA4: Retinitis pigmentosa (ORPHA:791, frequent)
- MERTK: Retinitis pigmentosa (ORPHA:791, frequent)
- CISD2: Wolfram syndrome (ORPHA:3463, occasional)
- PRSS56: Isolated complete colobomatous microphthalmia (ORPHA:35612, very frequent)
- XYLT1: Desbuquois syndrome (ORPHA:1425, very frequent)
- PEX13: Zellweger syndrome (ORPHA:912, occasional)
- FAM50A (family with sequence similarity 50 member A): Armfield syndrome (OMIM:300261, occasional)
- PLK4: Seckel syndrome (ORPHA:808, frequent)
- BRD4: Cornelia de Lange syndrome (ORPHA:199, occasional)
- ADAMTS17: Weill-Marchesani 4 syndrome, recessive (OMIM:613195, 4/7); Weill-Marchesani syndrome (ORPHA:3449, very frequent)
- GUCA1B: Retinitis pigmentosa (ORPHA:791, frequent)
- RPGR (retinitis pigmentosa GTPase regulator): Retinitis pigmentosa (ORPHA:791, frequent)
- TGFB1: Camurati-Engelmann disease (ORPHA:1328, occasional)
- RNU5B-1: neurodevelopmental disorder with seizures and joint laxity (OMIM:621302, 1/7)
- PRPF3: Retinitis pigmentosa (ORPHA:791, frequent)
- PCARE (photoreceptor cilium actin regulator): Retinitis pigmentosa (ORPHA:791, frequent)
- COL18A1: Knobloch syndrome 1 (OMIM:267750, 1/1)
- KIZ: Retinitis pigmentosa (ORPHA:791, frequent)
- CHRDL1 (chordin like 1): isolated congenital megalocornea (OMIM:309300)
- CDH11: Elsahy-Waters syndrome (OMIM:211380, 1/2)
- GMPPB: Muscle-eye-brain disease (ORPHA:588, very frequent)
- DHDDS: Retinitis pigmentosa (ORPHA:791, frequent)
- IDH3B: Retinitis pigmentosa (ORPHA:791, frequent)
- RP1: Retinitis pigmentosa (ORPHA:791, frequent)
- CFAP418: Retinitis pigmentosa (ORPHA:791, frequent)
- ALDH1A3: Isolated complete colobomatous microphthalmia (ORPHA:35612, very frequent)
- NHS: Nance-Horan syndrome (OMIM:302350); Nance-Horan syndrome (ORPHA:627, occasional)
- PTCH1: Gorlin syndrome (ORPHA:377, occasional); basal cell nevus syndrome 1 (OMIM:109400)
- CSGALNACT1: Desbuquois syndrome (ORPHA:1425, very frequent)
- RPE65: Retinitis pigmentosa (ORPHA:791, frequent)
- CC2D2A: Retinitis pigmentosa (ORPHA:791, frequent)
- BTNL2: Sarcoidosis (ORPHA:797, occasional)
- DHX38: Retinitis pigmentosa (ORPHA:791, frequent)
- SOX2: Isolated complete colobomatous microphthalmia (ORPHA:35612, very frequent)
- SNRNP200: Retinitis pigmentosa (ORPHA:791, frequent)
- BUB1: Mosaic variegated aneuploidy syndrome (ORPHA:1052, very frequent)
- ANTXR1: GAPO syndrome (OMIM:230740); GAPO syndrome (ORPHA:2067, frequent)
- FAT4: Hennekam syndrome (ORPHA:2136, frequent)
- ATOH7: persistent hyperplastic primary vitreous, autosomal recessive (OMIM:221900)
- AFG3L2: optic atrophy 12 (OMIM:618977, 1/1)
- HIRA: 22q11.2 deletion syndrome (ORPHA:567, occasional)
- TTC8: Retinitis pigmentosa (ORPHA:791, frequent)
- RAX: Isolated complete colobomatous microphthalmia (ORPHA:35612, very frequent)
- DNA2: Rothmund-Thomson syndrome type 4 (OMIM:620819, 5/7); Seckel syndrome (ORPHA:808, frequent)
- FREM2 (FRAS1 related extracellular matrix 2): isolated cryptophthalmia (OMIM:123570)
- TREX1: Retinal vasculopathy with cerebral leukoencephalopathy and systemic manifestations (ORPHA:247691, occasional); Aicardi-Goutières syndrome (ORPHA:51, occasional); Aicardi-Goutieres syndrome 1 (OMIM:225750, 7/79)
- BCOR: Oculofaciocardiodental syndrome (ORPHA:2712, occasional); Microphthalmia, Lenz type (ORPHA:568, frequent); microphthalmia, syndromic 2 (OMIM:300166)
- BUB1B: Mosaic variegated aneuploidy syndrome (ORPHA:1052, very frequent)
- MASP1: 3MC syndrome 1 (OMIM:257920)
- METTL27: Williams syndrome (ORPHA:904, occasional)
- BDNF: WAGR syndrome (ORPHA:893, occasional)
- CERKL: Retinitis pigmentosa (ORPHA:791, frequent)
- NR2E3: Retinitis pigmentosa (ORPHA:791, frequent)
- RP2 (RP2 activator of ARL3 GTPase): Retinitis pigmentosa (ORPHA:791, frequent)
- PRPF4: Retinitis pigmentosa (ORPHA:791, frequent)
- IFT172: Retinitis pigmentosa (ORPHA:791, frequent)
- GTF2I: Williams syndrome (ORPHA:904, occasional)
- PRPF6: Retinitis pigmentosa (ORPHA:791, frequent)
- SCAPER: Retinitis pigmentosa (ORPHA:791, frequent)
- PAX6: aniridia 1 (OMIM:106210, 7/19); Isolated aniridia (ORPHA:250923, frequent); WAGR syndrome (ORPHA:893, occasional); 1 more
- LRRC8C: telangiectasia, impaired intellectual development, microcephaly, metaphyseal dysplasia, eye abnormalities, and short stature (OMIM:621056, 1/2)
- NOD2 (nucleotide binding oligomerization domain containing 2): Blau syndrome (OMIM:186580); Blau syndrome (ORPHA:90340, frequent)
- CNGB1: Retinitis pigmentosa (ORPHA:791, frequent)
- SEMA4A: Retinitis pigmentosa (ORPHA:791, frequent)
- COL8A2: Posterior polymorphous corneal dystrophy (ORPHA:98973, very rare)
- CREBBP: Rubinstein-Taybi syndrome due to 16p13.3 microdeletion (ORPHA:353281, occasional); Rubinstein-Taybi syndrome due to CREBBP mutations (OMIM:180849); Rubinstein-Taybi syndrome due to CREBBP mutations (ORPHA:353277, occasional)
- SMC1A: Cornelia de Lange syndrome (ORPHA:199, occasional)
- GNAQ: Sturge-Weber syndrome (ORPHA:3205, frequent); Familial multiple nevi flammei (ORPHA:624, occasional)
- CRX: Retinitis pigmentosa (ORPHA:791, frequent)
- PUS1: Mitochondrial myopathy and sideroblastic anemia (ORPHA:2598, frequent)
- RREB1: 22q11.2 deletion syndrome (ORPHA:567, occasional)
- CRYBB3: cataract 22 multiple types (OMIM:609741, occasional)
- PTBP1: STAD syndrome (OMIM:621495, 3/24)
- ARL6: Bardet-Biedl syndrome 1 (OMIM:209900); Retinitis pigmentosa (ORPHA:791, frequent)
- SLC7A14: Retinitis pigmentosa (ORPHA:791, frequent)
- IDH3A: Retinitis pigmentosa (ORPHA:791, frequent)
- AGBL5: Retinitis pigmentosa (ORPHA:791, frequent)
- LIMK1: Williams syndrome (ORPHA:904, occasional)
- HGD: Alkaptonuria (ORPHA:56, occasional)
- TRAIP: Seckel syndrome (ORPHA:808, frequent)
- COL4A1: brain small vessel disease 1 with or without ocular anomalies (OMIM:175780, very rare); Walker-Warburg syndrome (ORPHA:899, frequent)
- DCN: congenital stromal corneal dystrophy (OMIM:610048, 3/11)
- CEP63: Seckel syndrome (ORPHA:808, frequent)
- SAXO6: Retinitis pigmentosa (ORPHA:791, frequent)
- FSCN2: Retinitis pigmentosa (ORPHA:791, frequent)
- RAD21: Cornelia de Lange syndrome (ORPHA:199, occasional)
- TOPORS: Retinitis pigmentosa (ORPHA:791, frequent)
- SPATA7: Retinitis pigmentosa (ORPHA:791, frequent)
- ZFX: intellectual developmental disorder, X-linked, syndromic 37 (OMIM:301118, 1/18)
- RRM2B: progressive external ophthalmoplegia with mitochondrial DNA deletions, autosomal dominant 5 (OMIM:613077, 1/7)
- GJB3: Erythrokeratodermia variabilis (ORPHA:317, frequent)
- NOS3: Moyamoya Disease 8 (OMIM:621469, 1/2)
- RDH12 (retinol dehydrogenase 12): Retinitis pigmentosa (ORPHA:791, frequent)
- CRPPA: Muscle-eye-brain disease (ORPHA:588, very frequent); muscular dystrophy-dystroglycanopathy (congenital with brain and eye anomalies), type A, 7 (OMIM:614643); Walker-Warburg syndrome (ORPHA:899, frequent)
- CD247: Oligoarticular juvenile idiopathic arthritis (ORPHA:85410, very rare)
- ADAR: Aicardi-Goutières syndrome (ORPHA:51, occasional)
- PEX16: Zellweger syndrome (ORPHA:912, occasional)
- TRIM44: aniridia 3 (OMIM:617142, 2/8); Isolated aniridia (ORPHA:250923, frequent)
- CEP57: Mosaic variegated aneuploidy syndrome (ORPHA:1052, very frequent)
- FKBP6: Williams syndrome (ORPHA:904, occasional)
- CRYBA2 (crystallin beta A2): cataract 42 (OMIM:115900, occasional)
- PEX2: Zellweger syndrome (ORPHA:912, occasional)
- NCAPG2: Khan-Khan-Katsanis syndrome (OMIM:618460, 1/2)
- COMT: 22q11.2 deletion syndrome (ORPHA:567, occasional)
- IMPG2 (interphotoreceptor matrix proteoglycan 2): Retinitis pigmentosa (ORPHA:791, frequent)
- OCRL: oculocerebrorenal syndrome (OMIM:309000); Oculocerebrorenal syndrome of Lowe (ORPHA:534, frequent)
- KDSR: Erythrokeratodermia variabilis (ORPHA:317, frequent)
- RNASEH2A: Aicardi-Goutières syndrome (ORPHA:51, occasional)
- RLBP1: Retinitis pigmentosa (ORPHA:791, frequent)
- CDHR1: Retinitis pigmentosa (ORPHA:791, frequent)
- PEX26: Zellweger syndrome (ORPHA:912, occasional)
- LIM2: cataract 19 multiple types (OMIM:615277, 1/1)
- SAG: Retinitis pigmentosa (ORPHA:791, frequent)
- IDUA: Hurler syndrome (OMIM:607014, occasional); Scheie syndrome (OMIM:607016, occasional); Scheie syndrome (ORPHA:93474, very frequent); 1 more
- NSD2: Wolf-Hirschhorn syndrome (ORPHA:280, occasional)
- UFD1: 22q11.2 deletion syndrome (ORPHA:567, occasional)
- LRP5: Retinopathy of prematurity (ORPHA:90050, occasional)
- LTBP3: Geleophysic dysplasia (ORPHA:2623, very rare)
- RIGI: Singleton-Merten syndrome 2 (OMIM:616298, 10/11)
- BUD23: Williams syndrome (ORPHA:904, occasional)
- ARVCF: 22q11.2 deletion syndrome (ORPHA:567, occasional)
- KIAA1549: Retinitis pigmentosa (ORPHA:791, frequent)
- ANKLE2: microcephaly 16, primary, autosomal recessive (OMIM:616681, 1/2)
- SMC3 (structural maintenance of chromosomes 3): Cornelia de Lange syndrome (ORPHA:199, occasional)
- STUB1: Autosomal recessive cerebellar ataxia due to STUB1 deficiency (ORPHA:412057, very rare)
- CANT1: Desbuquois syndrome (ORPHA:1425, very frequent)
- B3GALNT2: Muscle-eye-brain disease (ORPHA:588, very frequent); Walker-Warburg syndrome (ORPHA:899, frequent)
- VPS37D: Williams syndrome (ORPHA:904, occasional)
- TEK: Congenital glaucoma (ORPHA:98976, very frequent); glaucoma 3, primary congenital, E (OMIM:617272)
- RNU4ATAC (RNA, U4atac small nuclear): Microcephalic osteodysplastic primordial dwarfism types I and III (ORPHA:2636, very frequent)
- NSMCE2: Seckel syndrome (ORPHA:808, frequent)
- DSE: Musculocontractural Ehlers-Danlos syndrome (ORPHA:2953, occasional)
- MAF: Aymé-Gripp syndrome (ORPHA:1272, occasional)
- TBC1D20: Warburg micro syndrome 4 (OMIM:615663, 6/6)
- BBS2: Retinitis pigmentosa (ORPHA:791, frequent)
- KLHL7: Retinitis pigmentosa (ORPHA:791, frequent)
- ELN: Williams syndrome (ORPHA:904, occasional)
- PRPS1: Severe phosphoribosylpyrophosphate synthetase superactivity (ORPHA:411543, very rare); phosphoribosylpyrophosphate synthetase superactivity (OMIM:300661, 1/1)
- NIN: Seckel syndrome (ORPHA:808, frequent)
- HRAS: Phakomatosis pigmentokeratotica (ORPHA:2874, very rare)
- ANKRD55: Oligoarticular juvenile idiopathic arthritis (ORPHA:85410, very rare)
- NDP: Retinopathy of prematurity (ORPHA:90050, occasional); Coats disease (ORPHA:190, frequent); Norrie disease (ORPHA:649, occasional)
- PEX6: Zellweger syndrome (ORPHA:912, occasional)
- IMPDH1: Retinitis pigmentosa (ORPHA:791, frequent)
- RHOA: ectodermal dysplasia with facial dysmorphism and acral, ocular, and brain anomalies (OMIM:618727, 1/7)
- SEL1L: neurodevelopmental disorder with hypotonia, poor growth, dysmorphic facies, and agammaglobulinemia (OMIM:621068, 1/4)
- CHD6: Hallermann-Streiff syndrome (ORPHA:2108, occasional)
- PIGG: Wolf-Hirschhorn syndrome (ORPHA:280, occasional)
- MAG: hereditary spastic paraplegia 75 (OMIM:616680, 1/3)
- TKFC: Congenital cataract-hypertrophic cardiomyopathy-mitochondrial myopathy syndrome (ORPHA:1369, occasional)
- CFAP20: Retinitis pigmentosa (ORPHA:791, frequent)
- PEX10: Zellweger syndrome (ORPHA:912, occasional)
- SEC24C (SEC24 homolog C, COPII component): 22q11.2 deletion syndrome (ORPHA:567, occasional)
- DHCR7: Smith-Lemli-Opitz syndrome (ORPHA:818, occasional)
- TMEM216: Retinitis pigmentosa (ORPHA:791, frequent)
- RS1: X-linked retinoschisis (ORPHA:792, very frequent)
- RP9: Retinitis pigmentosa (ORPHA:791, frequent)
- ESCO2: Roberts syndrome (ORPHA:3103, occasional)
- PTPN22: Oligoarticular juvenile idiopathic arthritis (ORPHA:85410, very rare); Vogt-Koyanagi-Harada disease (ORPHA:3437, occasional)
- DPYSL5: 3C syndrome (ORPHA:7, occasional)
- CCDC22: Ritscher-Schinzel syndrome 2 (OMIM:300963, 1/2); 3C syndrome (ORPHA:7, occasional)
- EYS: Retinitis pigmentosa (ORPHA:791, frequent)
- RBP3: Retinitis pigmentosa (ORPHA:791, frequent)
- GZF1: joint laxity, short stature, and myopia (OMIM:617662, 1/5)
- ZNF408: Retinitis pigmentosa (ORPHA:791, frequent)
- BUB3 (BUB3 mitotic checkpoint protein): Mosaic variegated aneuploidy syndrome (ORPHA:1052, very frequent)
- NFIX: Marshall-Smith syndrome (OMIM:602535, 3/17)
- NDRG1: Charcot-Marie-Tooth disease type 4D (OMIM:601455, 2/3)
- RNU6-1: Retinitis pigmentosa (ORPHA:791, frequent)
- KIF11: Microcephaly-chorioretinopathy-lymphedema syndrome (ORPHA:2526, occasional)
- LETM1: Wolf-Hirschhorn syndrome (ORPHA:280, occasional)
- B3GLCT (beta 3-glucosyltransferase): Peters plus syndrome (ORPHA:709, very frequent); Peters plus syndrome (OMIM:261540)
- CLIP2: Williams syndrome (ORPHA:904, occasional)
- PROM1: Retinitis pigmentosa (ORPHA:791, frequent)
- CENPE: Seckel syndrome (ORPHA:808, frequent)
- VPS35L (VPS35 endosomal protein sorting factor like): 3C syndrome (ORPHA:7, occasional)
- FKTN: Congenital muscular dystrophy, Fukuyama type (ORPHA:272, occasional); Muscle-eye-brain disease (ORPHA:588, very frequent); muscular dystrophy-dystroglycanopathy (congenital with brain and eye anomalies), type A1 (OMIM:236670); 1 more
- BBS1: Bardet-Biedl syndrome 1 (OMIM:209900); Retinitis pigmentosa (ORPHA:791, frequent)
- RNU6-2: Retinitis pigmentosa (ORPHA:791, frequent)
- EBP (EBP cholestenol delta-isomerase): X-linked chondrodysplasia punctata 2 (OMIM:302960)
- OVOL2: posterior polymorphous corneal dystrophy 1 (OMIM:122000); Posterior polymorphous corneal dystrophy (ORPHA:98973, very rare)
- RNU6-9: Retinitis pigmentosa (ORPHA:791, frequent)
- RBBP8: Seckel syndrome (ORPHA:808, frequent)
- GP1BB (glycoprotein Ib platelet subunit beta): 22q11.2 deletion syndrome (ORPHA:567, occasional)
- TRIP13: Mosaic variegated aneuploidy syndrome (ORPHA:1052, very frequent)
- PEX5: Zellweger syndrome (ORPHA:912, occasional)
- COQ8B (coenzyme Q8B): Retinitis pigmentosa (ORPHA:791, frequent)
- FKRP: Muscle-eye-brain disease (ORPHA:588, very frequent); muscular dystrophy-dystroglycanopathy (congenital with brain and eye anomalies), type A1 (OMIM:236670); Walker-Warburg syndrome (ORPHA:899, frequent)
- CHST14: Musculocontractural Ehlers-Danlos syndrome (ORPHA:2953, occasional); Ehlers-Danlos syndrome, musculocontractural type 1 (OMIM:601776, 3/6)
- LOXL1: exfoliation syndrome (OMIM:177650)
- FSD1L: Retinitis pigmentosa (ORPHA:791, frequent)
- CPAP: Seckel syndrome (ORPHA:808, frequent)
- NEK2: Retinitis pigmentosa (ORPHA:791, frequent)
- AHR: Retinitis pigmentosa (ORPHA:791, frequent)
- EIF4H: Williams syndrome (ORPHA:904, occasional)
- TMEM98: Isolated complete colobomatous microphthalmia (ORPHA:35612, very frequent)
- TBX1: 22q11.2 deletion syndrome (ORPHA:567, occasional)
- HLA-DRB1: Vogt-Koyanagi-Harada disease (ORPHA:3437, occasional); Sarcoidosis (ORPHA:797, occasional); sarcoidosis (OMIM:181000)
- BAZ1B: Williams syndrome (ORPHA:904, occasional)
- LTBP2 (latent transforming growth factor beta binding protein 2): microspherophakia and/or megalocornea, with ectopia lentis and with or without secondary glaucoma (OMIM:251750, 2/5); Weill-Marchesani syndrome (ORPHA:3449, very frequent); Congenital glaucoma (ORPHA:98976, very frequent)
- PRPF8: Retinitis pigmentosa (ORPHA:791, frequent)
- CYP1B1 (cytochrome P450 family 1 subfamily B member 1): Congenital glaucoma (ORPHA:98976, very frequent)
- IL2RA: Oligoarticular juvenile idiopathic arthritis (ORPHA:85410, very rare)
- ARL2BP: Retinitis pigmentosa (ORPHA:791, frequent)
- RECQL4: Rothmund-Thomson syndrome type 2 (OMIM:268400)
- PEX11B: Zellweger syndrome (ORPHA:912, occasional)
- CEP295: Seckel syndrome (ORPHA:808, frequent)
- IMPG1: Retinitis pigmentosa (ORPHA:791, frequent)
- RP1L1: Retinitis pigmentosa (ORPHA:791, frequent)
- CPLX1: Wolf-Hirschhorn syndrome (ORPHA:280, occasional)
- NF1: neurofibromatosis type 1 (OMIM:162200); 17q11 microdeletion syndrome (ORPHA:97685, occasional)
- CLRN1: Retinitis pigmentosa (ORPHA:791, frequent)
- TUB: Retinitis pigmentosa (ORPHA:791, frequent)
- ZEB1: Posterior polymorphous corneal dystrophy (ORPHA:98973, very rare)
- NAA10: Microphthalmia, Lenz type (ORPHA:568, frequent)
- FAM161A: Retinitis pigmentosa (ORPHA:791, frequent)
- PEX3: Zellweger syndrome (ORPHA:912, occasional)
- NHEJ1: Microphthalmia/Coloboma 13 (OMIM:620968, 1/1)
- REEP6: Retinitis pigmentosa (ORPHA:791, frequent)
- LMBRD2: developmental delay with variable neurologic and brain abnormalities (OMIM:619694, 1/10)
- NCF1: Williams syndrome (ORPHA:904, occasional)
- YARS2: Mitochondrial myopathy and sideroblastic anemia (ORPHA:2598, frequent)
- PRDM5: Brittle cornea syndrome (ORPHA:90354, occasional)
- AKT1: Proteus syndrome (ORPHA:744, occasional)
- LSM11: Aicardi-Goutières syndrome (ORPHA:51, occasional)
- CLN3: neuronal ceroid lipofuscinosis 3 (OMIM:204200); retinitis pigmentosa 101 (OMIM:621548, 1/1)
- FZD4: Retinopathy of prematurity (ORPHA:90050, occasional)
- GJB4 (gap junction protein beta 4): Erythrokeratodermia variabilis (ORPHA:317, frequent)
- SLC4A4: autosomal recessive proximal renal tubular acidosis (OMIM:604278, 3/3)
- ADAMTSL2: Geleophysic dysplasia (ORPHA:2623, very rare)
- PRR12: neuroocular syndrome 1 (OMIM:619539, 1/5)
- GTF2IRD1: Williams syndrome (ORPHA:904, occasional)
- PLOD1: Ehlers-Danlos syndrome, kyphoscoliotic type 1 (OMIM:225400); Kyphoscoliotic Ehlers-Danlos syndrome due to lysyl hydroxylase 1 deficiency (ORPHA:1900, occasional)
- ATR: Seckel syndrome (ORPHA:808, frequent)
- ATRIP: Seckel syndrome (ORPHA:808, frequent)
- GSN: AGel amyloidosis (ORPHA:85448, occasional)
- OTX2: Isolated complete colobomatous microphthalmia (ORPHA:35612, very frequent)
- PIK3R1: SHORT syndrome (OMIM:269880); SHORT syndrome (ORPHA:3163, frequent)
- ACVR1: Fibrodysplasia ossificans progressiva (ORPHA:337, very rare)
- DAG1: Walker-Warburg syndrome (ORPHA:899, frequent); muscular dystrophy-dystroglycanopathy (congenital with brain and eye anomalies), type A9 (OMIM:616538)
- CCBE1: Hennekam syndrome (ORPHA:2136, frequent); Hennekam lymphangiectasia-lymphedema syndrome 1 (OMIM:235510, 1/7)
- GJA1: Oculodentodigital dysplasia (ORPHA:2710, frequent); oculodentodigital dysplasia (OMIM:164200, 8/8); Erythrokeratodermia variabilis (ORPHA:317, frequent)
- PTCH2: Gorlin syndrome (ORPHA:377, occasional)
- COL2A1: Stickler syndrome type 1 (OMIM:108300, 2/25)
- EP300: Rubinstein-Taybi syndrome due to EP300 haploinsufficiency (ORPHA:353284, occasional); Rubinstein-Taybi syndrome due to CREBBP mutations (OMIM:180849)
- VSX1: Posterior polymorphous corneal dystrophy (ORPHA:98973, very rare)
- PYCR1 (pyrroline-5-carboxylate reductase 1): PYCR1-related de Barsy syndrome (OMIM:614438, 1/1)
- RXYLT1: Walker-Warburg syndrome (ORPHA:899, frequent)
- RNASEH2C: Aicardi-Goutières syndrome (ORPHA:51, occasional)
- STX1A: Williams syndrome (ORPHA:904, occasional)
- PIK3C2A: oculocerebrodental syndrome (OMIM:618440, 4/5); Oculoskeletodental syndrome (ORPHA:557003, frequent)
- NUP85: Seckel syndrome (ORPHA:808, frequent)
- PEX14: Zellweger syndrome (ORPHA:912, occasional)
- CEP152: Seckel syndrome (ORPHA:808, frequent)
- YAP1: Uveal coloboma-cleft lip and palate-intellectual disability (ORPHA:1473, occasional)
- CRB1: Isolated complete colobomatous microphthalmia (ORPHA:35612, very frequent); Retinitis pigmentosa (ORPHA:791, frequent)
- TULP1: Retinitis pigmentosa (ORPHA:791, frequent)
- IFT43: Retinitis pigmentosa (ORPHA:791, frequent)
- MFRP (membrane frizzled-related protein): Isolated complete colobomatous microphthalmia (ORPHA:35612, very frequent)
- SBF2: Charcot-Marie-Tooth disease type 4B2 (OMIM:604563); Charcot-Marie-Tooth disease type 4B2 (ORPHA:99956, frequent)
- WASHC5: 3C syndrome (ORPHA:7, occasional)
- PDE6B: Retinitis pigmentosa (ORPHA:791, frequent)
- HGSNAT (heparan-alpha-glucosaminide N-acetyltransferase): Retinitis pigmentosa (ORPHA:791, frequent)
- PEX19: Zellweger syndrome (ORPHA:912, occasional)
- EXOSC2: retinitis pigmentosa-hearing loss-premature aging-short stature-facial dysmorphism syndrome (OMIM:617763, 1/3)
- CCDC28B (coiled-coil domain containing 28B): Bardet-Biedl syndrome 1 (OMIM:209900)
- RNU4-2 (RNA, U4 small nuclear 2): Retinitis pigmentosa (ORPHA:791, frequent)
- TIMP3: Sorsby fundus dystrophy (OMIM:136900)
- FBN1: Stiff skin syndrome (ORPHA:2833, occasional); Weill-Marchesani syndrome 2, dominant (OMIM:608328); Weill-Marchesani syndrome (ORPHA:3449, very frequent); 4 more
- TMEM270: Williams syndrome (ORPHA:904, occasional)
- NIPBL: Cornelia de Lange syndrome (ORPHA:199, occasional)
- HCCS: Microphthalmia with linear skin defects syndrome (ORPHA:2556, occasional)
- TBL2: Williams syndrome (ORPHA:904, occasional)
- LARGE1: Muscle-eye-brain disease (ORPHA:588, very frequent); muscular dystrophy-dystroglycanopathy (congenital with brain and eye anomalies), type A1 (OMIM:236670); Walker-Warburg syndrome (ORPHA:899, frequent)
- HDAC8: Cornelia de Lange syndrome (ORPHA:199, occasional)
- CRYAA: cataract 9 multiple types (OMIM:604219)
- ARHGEF18: Retinitis pigmentosa (ORPHA:791, frequent)
- MAK: Retinitis pigmentosa (ORPHA:791, frequent)
- BEST1: Isolated complete colobomatous microphthalmia (ORPHA:35612, very frequent); Retinitis pigmentosa (ORPHA:791, frequent); autosomal dominant vitreoretinochoroidopathy (OMIM:193220)
- SKIC2: Trichohepatoenteric syndrome (ORPHA:84064, very rare)
- PITX2 (paired like homeodomain 2): anterior segment dysgenesis 4 (OMIM:137600, very frequent); Axenfeld-Rieger syndrome (ORPHA:782, frequent); Axenfeld-Rieger syndrome type 1 (OMIM:180500)
- NELFA: Wolf-Hirschhorn syndrome (ORPHA:280, occasional)
- RNU7-1: Aicardi-Goutières syndrome (ORPHA:51, occasional)
- IFT88: Retinitis pigmentosa (ORPHA:791, frequent)
- IL2RB: Oligoarticular juvenile idiopathic arthritis (ORPHA:85410, very rare)
- POMGNT1: muscular dystrophy-dystroglycanopathy (congenital with brain and eye anomalies), type A3 (OMIM:253280, 2/2); Muscle-eye-brain disease (ORPHA:588, very frequent); Retinitis pigmentosa (ORPHA:791, frequent); 1 more
- PEX1 (peroxisomal biogenesis factor 1): peroxisome biogenesis disorder 1A (Zellweger) (OMIM:214100); Zellweger syndrome (ORPHA:912, occasional)
- SKIC3: Trichohepatoenteric syndrome (ORPHA:84064, very rare)
- IFIH1 (interferon induced with helicase C domain 1): Aicardi-Goutières syndrome (ORPHA:51, occasional); Singleton-Merten syndrome 1 (OMIM:182250, 5/10)
- ADAMTS3 (ADAM metallopeptidase with thrombospondin type 1 motif 3): Hennekam syndrome (ORPHA:2136, frequent)
- FOXC1: Axenfeld-Rieger syndrome type 3 (OMIM:602482, 1/9); Axenfeld-Rieger syndrome (ORPHA:782, frequent); Isolated aniridia (ORPHA:250923, frequent); 1 more
- COX7B: Microphthalmia with linear skin defects syndrome (ORPHA:2556, occasional)
- STAT4: Oligoarticular juvenile idiopathic arthritis (ORPHA:85410, very rare)
- ZNF469 (zinc finger protein 469): Brittle cornea syndrome (ORPHA:90354, occasional)
- IFT140: Retinitis pigmentosa (ORPHA:791, frequent)
- ABCA4: Retinitis pigmentosa (ORPHA:791, frequent)
- SUFU: Gorlin syndrome (ORPHA:377, occasional)
- ROM1 (retinal outer segment membrane protein 1): Retinitis pigmentosa (ORPHA:791, frequent)
- POMK: Walker-Warburg syndrome (ORPHA:899, frequent)
- RNASEH2B: Aicardi-Goutières syndrome (ORPHA:51, occasional)
- CBS: Homocystinuria due to cystathionine beta-synthase deficiency (ORPHA:394, occasional); classic homocystinuria (OMIM:236200)
- SIX6: Isolated complete colobomatous microphthalmia (ORPHA:35612, very frequent); colobomatous optic disc-macular atrophy-chorioretinopathy syndrome (OMIM:212550, 1/2)
- USH2A: Retinitis pigmentosa (ORPHA:791, frequent)
- ZNF513: Retinitis pigmentosa (ORPHA:791, frequent)
- ARL3: Retinitis pigmentosa (ORPHA:791, frequent)
- RFC2: Williams syndrome (ORPHA:904, occasional)
- HPD: Tyrosinemia type 3 (ORPHA:69723, very rare)
- GTF2IRD2: Williams syndrome (ORPHA:904, occasional)
- RGR: Retinitis pigmentosa (ORPHA:791, frequent)
- ARSB: mucopolysaccharidosis type 6 (OMIM:253200, 2/28)
- CNGA1: Retinitis pigmentosa (ORPHA:791, frequent)
- B3GALT6: B3GALT6-related spondylodysplastic Ehlers-Danlos syndrome (ORPHA:536467, occasional)
- RNU6-8: Retinitis pigmentosa (ORPHA:791, frequent)
- LMX1B: nail-patella syndrome (OMIM:161200)
- FAS: Vogt-Koyanagi-Harada disease (ORPHA:3437, occasional)
- NRL: Retinitis pigmentosa (ORPHA:791, frequent)
- MAU2: Cornelia de Lange syndrome (ORPHA:199, occasional)
- VCAN: Wagner disease (ORPHA:898, occasional); Wagner disease (OMIM:143200)
- SLC25A4 (solute carrier family 25 member 4): Congenital cataract-hypertrophic cardiomyopathy-mitochondrial myopathy syndrome (ORPHA:1369, occasional)
- DNAJC30: Williams syndrome (ORPHA:904, occasional)
- ADAMTS10: Weill-Marchesani syndrome 1 (OMIM:277600, 6/6); Weill-Marchesani syndrome (ORPHA:3449, very frequent)
- COL11A1 (collagen type XI alpha 1 chain): Marshall syndrome (OMIM:154780); Stickler syndrome type 2 (OMIM:604841); Marshall syndrome (ORPHA:560, frequent)
- POMT2: Muscle-eye-brain disease (ORPHA:588, very frequent); muscular dystrophy-dystroglycanopathy (congenital with brain and eye anomalies), type A1 (OMIM:236670); Walker-Warburg syndrome (ORPHA:899, frequent); 1 more
- FUT8: congenital disorder of glycosylation with defective fucosylation 1 (OMIM:618005, 1/3)
- PRPF31: Retinitis pigmentosa (ORPHA:791, frequent)
- LRAT: Retinitis pigmentosa (ORPHA:791, frequent)
- MYOC: glaucoma 1, open angle, A (OMIM:137750); Congenital glaucoma (ORPHA:98976, very frequent)
- PDE6G (phosphodiesterase 6G): Retinitis pigmentosa (ORPHA:791, frequent)
- JMJD1C: 22q11.2 deletion syndrome (ORPHA:567, occasional)
- POMGNT2: muscular dystrophy-dystroglycanopathy (congenital with brain and eye anomalies), type a, 8 (OMIM:614830, 2/6); Walker-Warburg syndrome (ORPHA:899, frequent)
- PRCD (photoreceptor disc component): Retinitis pigmentosa (ORPHA:791, frequent)
- GRHL2: Posterior polymorphous corneal dystrophy (ORPHA:98973, very rare)
- HKDC1: Retinitis pigmentosa (ORPHA:791, frequent)
- WFS1: Wolfram-like syndrome (OMIM:614296, occasional); Wolfram syndrome (ORPHA:3463, occasional); Wolfram-like syndrome (ORPHA:411590, frequent)
- FLNA: otopalatodigital syndrome type 2 (OMIM:304120, 1/1)
- DKC1: Cataracts, Hearing Impairment, Nephrotic Syndrome, and Enterocolitis 1 (OMIM:301108, 1/15)
- TRPM3 (transient receptor potential cation channel subfamily M member 3): cataract 50 with or without glaucoma (OMIM:620253, 15/29)
- ZMIZ1: neurodevelopmental disorder with dysmorphic facies and distal skeletal anomalies (OMIM:618659)
- SAMHD1: Aicardi-Goutières syndrome (ORPHA:51, occasional)
- MYMK (myomaker, myoblast fusion factor): Carey-Fineman-Ziter syndrome 1 (OMIM:254940, 1/1)
- POMT1: Muscle-eye-brain disease (ORPHA:588, very frequent); muscular dystrophy-dystroglycanopathy (congenital with brain and eye anomalies), type A1 (OMIM:236670); Walker-Warburg syndrome (ORPHA:899, frequent)
- AHI1 (Abelson helper integration site 1): Retinitis pigmentosa (ORPHA:791, frequent)
- PCNT: Seckel syndrome (ORPHA:808, frequent)
- WT1 (WT1 transcription factor): aniridia 1 (OMIM:106210, 7/19); WAGR syndrome (ORPHA:893, occasional)
- B4GAT1: Walker-Warburg syndrome (ORPHA:899, frequent)
- CTBP1: Wolf-Hirschhorn syndrome (ORPHA:280, occasional)
- OFD1 (OFD1 centriole and centriolar satellite protein): Retinitis pigmentosa (ORPHA:791, frequent)
- NDUFB11: Microphthalmia with linear skin defects syndrome (ORPHA:2556, occasional)
- PRPH2: Retinitis pigmentosa (ORPHA:791, frequent)
- KCNA4: microcephaly, cataracts, impaired intellectual development, and dystonia with abnormal striatum (OMIM:618284, 1/4)
- ZSWIM6: acromelic frontonasal dysostosis (OMIM:603671, 1/3); Acromelic frontonasal dysplasia (ORPHA:1827, very rare)
- PTPN2: Oligoarticular juvenile idiopathic arthritis (ORPHA:85410, very rare)
- RHO: Retinitis pigmentosa (ORPHA:791, frequent)
- PDE6A: Retinitis pigmentosa (ORPHA:791, frequent)
- AGK: Congenital cataract-hypertrophic cardiomyopathy-mitochondrial myopathy syndrome (ORPHA:1369, occasional); Sengers syndrome (OMIM:212350, 1/2)

Further genes annotated to more specific terms (46):
MAB21L1, RPS27, OPTN, PXDN, TSR2, RPL15, RPL9, RPL18, RPS24, WDR36, RPL27, RPL31, FOXE3, CHST3, RPL8, TWIST1, RPS15A, ADA2, ASB10, ADAMTSL1, SH3PXD2B, RPL26, FGF10, FGFR2, RPS29,
RPS20, RPL11, RPS26, B3GAT3, SRY, POLG2, FGFR3, RPS19, RPS7, RPS17, EFEMP1, RPL35, GLIS3, RPL35A, NTF4, RPL5, GATA1, RPS28, RPS10, HEATR3, MAFA
